Gene set: SW1710 URINARY TRACT
Species: Homo sapiens
Database: Enrichr library Cancer Cell Line Encyclopedia
Set type: genes highly expressed in a cancer cell line relative to other lines
Resource: https://portals.broadinstitute.org/ccle/home

Genes (72):
- ACSM5 (acyl-CoA synthetase medium chain family member 5)
- ADAMTS9-AS2 (ADAMTS9 antisense RNA 2)
- ALPK2 (alpha kinase 2)
- APOL1 (apolipoprotein L1)
- ATRNL1 (attractin like 1)
- BET1 (Bet1 golgi vesicular membrane trafficking protein)
- CCDC198 (coiled-coil domain containing 198)
- CDH16 (cadherin 16)
- CDH6 (cadherin 6)
- CDNF (cerebral dopamine neurotrophic factor)
- CHRDL1 (chordin like 1)
- CLDN2 (claudin 2)
- CYS1 (cystin 1)
- DCDC2 (doublecortin domain containing 2)
- EFCAB13 (EF-hand calcium binding domain 13)
- ENPEP (glutamyl aminopeptidase)
- EVC (EvC ciliary complex subunit 1)
- FOLR1 (folate receptor alpha)
- GFRA1 (GDNF family receptor alpha 1)
- GLIS1 (GLIS family zinc finger 1)
- GUCA1C (guanylate cyclase activator 1C)
- HNF1B (HNF1 homeobox B)
- HOGA1 (4-hydroxy-2-oxoglutarate aldolase 1)
- HSPA12A (heat shock protein family A (Hsp70) member 12A)
- ITGB3 (integrin subunit beta 3)
- KCNIP1 (potassium voltage-gated channel interacting protein 1)
- KCNJ15 (potassium inwardly rectifying channel subfamily J member 15)
- KCNJ16 (potassium inwardly rectifying channel subfamily J member 16)
- KCNJ8 (potassium inwardly rectifying channel subfamily J member 8)
- KIF12 (kinesin family member 12)
- KL (klotho)
- KRT222 (keratin 222)
- LINC00173 (long independently transcribed non-coding RNA 173)
- LINC00312 (long independently transcribed non-coding RNA 312)
- LOC100272228
- LOC100422737
- LOC100506498
- LOC100507311
- LOC221442
- LOC388630
- LRRN4 (leucine rich repeat neuronal 4)
- MACROD2 (mono-ADP ribosylhydrolase 2)
- MMP24 (matrix metallopeptidase 24)
- NECTIN3-AS1 (NECTIN3 antisense RNA 1)
- NR1H4 (nuclear receptor subfamily 1 group H member 4)
- NXNL2 (nucleoredoxin like 2)
- P4HA3 (prolyl 4-hydroxylase subunit alpha 3)
- PAPLN (papilin, proteoglycan like sulfated glycoprotein)
- PDZK1IP1 (PDZK1 interacting protein 1)
- PLEKHH2 (pleckstrin homology, MyTH4 and FERM domain containing H2)
- PSG3 (pregnancy specific beta-1-glycoprotein 3)
- PSG4 (pregnancy specific beta-1-glycoprotein 4)
- PSG5 (pregnancy specific beta-1-glycoprotein 5)
- PTPRD (protein tyrosine phosphatase receptor type D)
- RAB9B (RAB9B, member RAS oncogene family)
- RARRES2 (retinoic acid receptor responder 2)
- RHEX (regulator of hemoglobinization and erythroid cell expansion)
- RRAD (RRAD, Ras related glycolysis inhibitor and calcium channel regulator)
- SHISA9 (shisa family member 9)
- SLC17A1 (solute carrier family 17 member 1)
- SLCO4C1 (solute carrier organic anion transporter family member 4C1)
- SLITRK4 (SLIT and NTRK like family member 4)
- SYT13 (synaptotagmin 13)
- TIMD4 (T cell immunoglobulin and mucin domain containing 4)
- TINAG (tubulointerstitial nephritis antigen)
- UGT1A6 (UDP glucuronosyltransferase family 1 member A6)
- VCAM1 (vascular cell adhesion molecule 1)
- VSTM4 (V-set and transmembrane domain containing 4)
- WNT2B (Wnt family member 2B)
- XK (X-linked Kx blood group antigen, Kell and VPS13A binding protein)
- ZFHX4 (zinc finger homeobox 4)
- ZNF436-AS1 (ZNF436 antisense RNA 1)
